Organism: Homo sapiens
Source: miEAA, miRTarBase mature

microRNAs (32):
hsa-miR-3913-5p, hsa-miR-186-5p, hsa-miR-769-3p, hsa-miR-1290, hsa-miR-2681-5p, hsa-miR-6817-5p, hsa-let-7g-5p, hsa-miR-21-5p, hsa-miR-450a-1-3p, hsa-miR-4500, hsa-miR-92a-3p, hsa-miR-4666a-5p, hsa-let-7b-5p, hsa-miR-32-5p, hsa-miR-5089-5p, hsa-miR-4458, hsa-miR-450b-3p, hsa-let-7d-5p, hsa-miR-98-5p, hsa-miR-92b-3p, hsa-let-7e-5p, hsa-miR-6513-5p, hsa-miR-4769-3p, hsa-miR-887-5p, hsa-let-7c-5p,
hsa-let-7f-5p, hsa-miR-6728-5p, hsa-miR-375-3p, hsa-let-7i-5p, hsa-let-7a-5p, hsa-miR-3122, hsa-miR-202-3p

microRNA set: GOLGA4
